Organism: Homo sapiens
Source: Enrichr library BioPlex 2017
Set type: proteins that physically interact with the named protein or belong to its complex
Resource: http://bioplex.hms.harvard.edu/

Genes (14):
AFDN PRRC1 GPALPP1 FRA10AC1 EEA1 EEF1A2 GOLGA3 PRRC2A TAFA3 TOMM34 DDX46 RNF123 PKN1 RBM27

Set: C10orf125
